microRNA set: antigen processing and presentation of polysaccharide antigen via MHC class II (GO:0002505)
Species: Homo sapiens
Database: miEAA, GO Annotations indirect mature

microRNAs (81):
- hsa-let-7d-5p
- hsa-let-7a-5p
- hsa-miR-302f
- hsa-miR-4291
- hsa-miR-6888-5p
- hsa-miR-202-3p
- hsa-miR-1243
- hsa-miR-223-3p
- hsa-miR-6799-5p
- hsa-miR-6888-3p
- hsa-let-7e-5p
- hsa-miR-219b-3p
- hsa-miR-148a-3p
- hsa-miR-3661
- hsa-miR-152-3p
- hsa-miR-4477a
- hsa-miR-6785-5p
- hsa-miR-30c-1-3p
- hsa-miR-148b-3p
- hsa-miR-5589-3p
- hsa-miR-455-3p
- hsa-miR-378d
- hsa-miR-659-3p
- hsa-miR-1273h-5p
- hsa-let-7b-5p
- hsa-miR-3618
- hsa-miR-485-5p
- hsa-let-7i-5p
- hsa-miR-631
- hsa-miR-98-5p
- hsa-let-7c-5p
- hsa-miR-7162-3p
- hsa-miR-378a-3p
- hsa-miR-16-1-3p
- hsa-miR-9-5p
- hsa-miR-6788-5p
- hsa-miR-6780a-5p
- hsa-miR-890
- hsa-miR-3120-5p
- hsa-miR-4697-3p
- hsa-miR-378f
- hsa-miR-3689b-3p
- hsa-miR-6883-5p
- hsa-miR-378i
- hsa-miR-1251-3p
- hsa-miR-4478
- hsa-miR-378h
- hsa-miR-378e
- hsa-miR-29b-2-5p
- hsa-miR-378b
- hsa-miR-665
- hsa-miR-3619-5p
- hsa-miR-4519
- hsa-miR-26b-5p
- hsa-miR-6516-5p
- hsa-miR-3929
- hsa-miR-887-5p
- hsa-miR-3689a-3p
- hsa-miR-4728-5p
- hsa-miR-155-5p
- hsa-let-7f-5p
- hsa-miR-7106-5p
- hsa-miR-3654
- hsa-miR-7160-5p
- hsa-miR-6884-5p
- hsa-miR-3689c
- hsa-miR-4500
- hsa-miR-6779-5p
- hsa-miR-214-3p
- hsa-miR-622
- hsa-miR-422a
- hsa-let-7g-5p
- hsa-miR-934
- hsa-miR-378c
- hsa-miR-539-5p
- hsa-miR-761
- hsa-miR-30b-3p
- hsa-miR-149-3p
- hsa-miR-30c-2-3p
- hsa-miR-4458
- hsa-miR-4714-5p
